Organism: Candida albicans SC5314
Source: Gene Ontology annotations
Aspect: molecular function
Evidence codes: IEA electronic annotation; IGI genetic interaction; IMP mutant phenotype

Genes annotated directly (3):
- SMF12: enables, IMP PMID:37363924; IEA
- CNH1 (Cnh1p): enables, IGI with SGD:S000002445, SGD:S000002447, SGD:S000002446, SGD:S000004128 PMID:11522287
- SMF13: enables, IMP PMID:37363924; IEA

Genes annotated directly: enables, IEA (9):
- MNR2 (putative Mg(2+) transporter)
- SMF11
- SMF3
- ZRT101
- CAALFM_C300390WA (Mn(2+) transporter)
- ALR1 (Mg(2+) transporter)
- ZRT3
- ZRT2 (low-affinity Zn(2+) transporter)
- MRS2 (Mrs2p)

Further genes annotated to more specific terms (36):
- CAALFM_C204750WA (uncharacterized protein)
- CAALFM_C210720CA (uncharacterized protein)
- CAALFM_C306710WA (uncharacterized protein)
- CAALFM_C400820WA (uncharacterized protein)
- CAALFM_C406770WA
- CAALFM_C602150CA (uncharacterized protein)
- CAALFM_CR10800CA (uncharacterized protein)
- CCC1 (Ccc1p)
- CCC2 (Cu(2+)-transporting P-type ATPase)
- CCH1 (Cch1p)
- CNT (Cntp)
- CRP1 (Crp1p)
- CTR1 (high-affinity Cu transporter)
- CTR2 (low-affinity Cu transporter)
- ENA2 (Na(+)-exporting P-type ATPase)
- ENA21 (Ena21p)
- FLC2 (flavin adenine dinucleotide transporter)
- FTH1 (Fth1p)
- FTH2 (Fth2p)
- FTR1 (high-affinity iron permease)
- FTR2 (Ftr2p)
- GDT1 (putative ribosome biosynthesis protein)
- HAK1 (Hak1p)
- KCH1 (Kch1p)
- MID1 (Mid1p)
- MRS4 (Fe(2+) transporter)
- NHX1 (bifunctional K:H/Na:H antiporter)
- PHO89 (Pho89p)
- PMC1 (calcium-transporting ATPase)
- PMR1 (Ca(2+)/Mn(2+)-transporting P-type ATPase)
- TOK1 (Tok1p)
- TRK1 (Trk1p)
- VCX1 (Vcx1p)
- YBH3
- YVC1 (Yvc1p)
- ZRC1

GO term: metal ion transmembrane transporter activity
Enables the transfer of metal ions from one side of a membrane to the other.
Identifier: GO:0046873
Parent terms: is a monoatomic cation transmembrane transporter activity
Child terms with annotated genes: potassium ion transmembrane transporter activity (9); sodium ion transmembrane transporter activity (6); calcium ion transmembrane transporter activity (10); magnesium ion transmembrane transporter activity (7); transition metal ion transmembrane transporter activity (20); metal cation:monoatomic cation antiporter activity (4)
